Organism: Homo sapiens
Source: miEAA, NPInter mature

microRNAs (27):
- hsa-miR-1178-3p
- hsa-miR-1207-3p
- hsa-miR-1224-3p
- hsa-miR-1226-3p
- hsa-miR-1247-5p
- hsa-miR-1260a
- hsa-miR-1260b
- hsa-miR-1290
- hsa-miR-1913
- hsa-miR-2115-3p
- hsa-miR-2861
- hsa-miR-3129-5p
- hsa-miR-3151-5p
- hsa-miR-3180-3p
- hsa-miR-3185
- hsa-miR-3191-3p
- hsa-miR-324-3p
- hsa-miR-329-3p
- hsa-miR-362-3p
- hsa-miR-4267
- hsa-miR-4274
- hsa-miR-4279
- hsa-miR-466
- hsa-miR-639
- hsa-miR-766-3p
- hsa-miR-99a-3p
- hsa-miR-99b-3p

microRNA set: STUB1
